Organism: Homo sapiens
Source: Enrichr library Rummagene transcription factors
Set type: gene sets mined from supplementary tables of open-access papers
Resource: https://rummagene.com/

Genes (129):
- ABRAXAS1 (abraxas 1, BRCA1 A complex subunit)
- ACAT1 (acetyl-CoA acetyltransferase 1)
- AK4 (adenylate kinase 4)
- AK4P3 (adenylate kinase 4 pseudogene 3)
- AKIP1 (A-kinase interacting protein 1)
- AMER2 (APC membrane recruitment protein 2)
- AMT (aminomethyltransferase)
- ANXA4 (annexin A4)
- APBA2 (amyloid beta precursor protein binding family A member 2)
- ARX (aristaless related homeobox)
- ATRAID (all-trans retinoic acid induced differentiation factor)
- CAAP1 (caspase activity and apoptosis inhibitor 1)
- CAPN10 (calpain 10)
- CBLL1 (Cbl proto-oncogene like 1)
- CBLL2 (Cbl proto-oncogene like 2)
- CBS (cystathionine beta-synthase)
- CCDC178 (coiled-coil domain containing 178)
- CCDC34 (coiled-coil domain containing 34)
- CCN2 (cellular communication network factor 2)
- CCT6B (chaperonin containing TCP1 subunit 6B)
- CD82 (CD82 molecule)
- CHEK2 (checkpoint kinase 2)
- CLDN1 (claudin 1)
- COL15A1 (collagen type XV alpha 1 chain)
- CPA3 (carboxypeptidase A3)
- CYTL1 (cytokine like 1)
- DCK (deoxycytidine kinase)
- DCTN3 (dynactin subunit 3)
- DLAT (dihydrolipoamide S-acetyltransferase)
- DMAC2L (distal membrane arm assembly component 2 like)
- DNASE1L3 (deoxyribonuclease 1L3)
- EFNB3 (ephrin B3)
- EHBP1 (EH domain binding protein 1)
- EID2B (EP300 interacting inhibitor of differentiation 2B)
- FARS2 (phenylalanyl-tRNA synthetase 2, mitochondrial)
- FBXO16 (F-box protein 16)
- FDX1 (ferredoxin 1)
- FERMT1 (FERM domain containing kindlin 1)
- FLRT1 (fibronectin leucine rich transmembrane protein 1)
- FMO1 (flavin containing dimethylaniline monoxygenase 1)
- FOXG1 (forkhead box G1)
- GJA5 (gap junction protein alpha 5)
- GMCL1 (germ cell-less 1, spermatogenesis associated)
- GMCL2 (germ cell-less 2, spermatogenesis associated)
- GRHPR (glyoxylate and hydroxypyruvate reductase)
- GRSF1 (G-rich RNA sequence binding factor 1)
- HCCS (holocytochrome c synthase)
- HINT2 (histidine triad nucleotide binding protein 2)
- HOXA13 (homeobox A13)
- HOXB7 (homeobox B7)
- HOXC9 (homeobox C9)
- HPGD (15-hydroxyprostaglandin dehydrogenase)
- IKBKE (inhibitor of nuclear factor kappa B kinase subunit epsilon)
- IL18 (interleukin 18)
- IQUB (IQ motif and ubiquitin domain containing)
- KCNJ13 (potassium inwardly rectifying channel subfamily J member 13)
- KLHL9 (kelch like family member 9)
- KMO (kynurenine 3-monooxygenase)
- LHX2 (LIM homeobox 2)
- LHX9 (LIM homeobox 9)
- LIN7A (lin-7 cell polarity scaffold A)
- LRCH1 (leucine rich repeats and calponin homology domain containing 1)
- LRRC2 (leucine rich repeat containing 2)
- LSAMP (limbic system associated membrane protein)
- MAP3K7CL (MAP3K7 C-terminal like)
- MEGF9 (multiple EGF like domains 9)
- MKKS (MKKS centrosomal shuttling protein)
- MLANA (melan-A)
- MPDZ (multiple PDZ domain crumbs cell polarity complex component)
- MRPS33 (mitochondrial ribosomal protein S33)
- MYH2 (myosin heavy chain 2)
- MYL12A (myosin light chain 12A)
- MYL12B (myosin light chain 12B)
- MYOF (myoferlin)
- NDUFAB1 (NADH:ubiquinone oxidoreductase subunit AB1)
- NEDD1 (NEDD1 gamma-tubulin ring complex targeting factor)
- NR4A3 (nuclear receptor subfamily 4 group A member 3)
- NUDT7 (nudix hydrolase 7)
- PDLIM1 (PDZ and LIM domain 1)
- PIERCE1 (piercer of microtubule wall 1)
- PIGC (phosphatidylinositol glycan anchor biosynthesis class C)
- PIGO (phosphatidylinositol glycan anchor biosynthesis class O)
- PKP2 (plakophilin 2)
- PLA2G4A (phospholipase A2 group IVA)
- PLA2R1 (phospholipase A2 receptor 1)
- PLGRKT (plasminogen receptor with a C-terminal lysine)
- POSTN (periostin)
- POT1 (protection of telomeres 1)
- POU3F3 (POU class 3 homeobox 3)
- PPA2 (inorganic pyrophosphatase 2)
- PRDX6 (peroxiredoxin 6)
- PRUNE1 (prune exopolyphosphatase 1)
- PRXL2A (peroxiredoxin like 2A)
- RBMS1 (RNA binding motif single stranded interacting protein 1)
- RNF20 (ring finger protein 20)
- RPAP3 (RNA polymerase II associated protein 3)
- RRAGA (Ras related GTP binding A)
- RTP4 (receptor transporter protein 4)
- SAXO6 (stabilizer of axonemal microtubules 6)
- SCARA3 (scavenger receptor class A member 3)
- SERPINA3 (serpin family A member 3)
- SLC18A2 (solute carrier family 18 member A2)
- SLC19A1 (solute carrier family 19 member 1)
- SLC2A6 (solute carrier family 2 member 6)
- SLC39A2 (solute carrier family 39 member 2)
- SLC5A3 (solute carrier family 5 member 3)
- SLC71A2 (solute carrier family 71 member 2)
- SNAP91 (synaptosome associated protein 91)
- SOX11 (SRY-box transcription factor 11)
- STAU1 (staufen double-stranded RNA binding protein 1)
- SYDE2 (synapse defective Rho GTPase homolog 2)
- TBC1D19 (TBC1 domain family member 19)
- TBC1D4 (TBC1 domain family member 4)
- TCTN3 (tectonic family member 3)
- TECR (trans-2,3-enoyl-CoA reductase)
- TFF2 (trefoil factor 2)
- TGFBR2 (transforming growth factor beta receptor 2)
- TMEM123 (transmembrane protein 123)
- TRDN (triadin)
- TTC22 (tetratricopeptide repeat domain 22)
- TTC6 (tetratricopeptide repeat domain 6)
- TZMP1 (transition zone microprotein 1)
- UBE2I (ubiquitin conjugating enzyme E2 I)
- UQCC1 (ubiquinol-cytochrome c reductase complex assembly factor 1)
- ZFAND5 (zinc finger AN1-type containing 5)
- ZKSCAN3 (zinc finger with KRAB and SCAN domains 3)
- ZKSCAN4 (zinc finger with KRAB and SCAN domains 4)
- ZNF382 (zinc finger protein 382)
- ZNF474 (zinc finger protein 474)

Set: PMC5777794-oncotarget-08-115570-s002.docx-0-HOXA10 HOXA10
Study: PMC5777794
